BOD1L1 (biorientation of chromosomes in cell division 1 like 1)
Homo sapiens, ChIP-Atlas target genes

Method: ChIP-seq peaks within 1 kb of the transcription start site, averaged over public experiments; at most 1,000 genes are listed

Genes ranked by mean peak score (4):
- MTRNR2L2 (MT-RNR2 like 2 (pseudogene))
- MTRNR2L8 (MT-RNR2 like 8 (pseudogene))
- RGPD2 (RANBP2 like and GRIP domain containing 2)
- RGPD1 (RANBP2 like and GRIP domain containing 1)
